Disease: choroiditis
Species: Mus musculus
Database: Alliance of Genome Resources disease annotations
Description: Inflammation of the choroid.
Identifier: DOID:11406
Parent terms: is a posterior uveitis; is a choroid disease
Child terms with annotated genes: chorioretinitis (20)
Evidence codes: IEA electronic annotation

Associated genes (3):
- Cfhr4 (complement factor H-related 4): implicated via orthology, IEA based on CFH (Hsa)
- Cfh (complement component factor h): implicated via orthology, IEA based on CFH (Hsa)
- Cfb (complement factor B): implicated via orthology, IEA based on CFB (Hsa)

Further genes annotated to more specific terms (20):
Col2a1, H2-D1, H2-K1, H2-L, H2-M10.1, H2-M10.2, H2-M10.4, H2-M2, H2-M3, H2-Q1, H2-Q10, H2-Q2, H2-Q4, H2-Q6, H2-Q7, H2-Q8, H2-T23, Il10, Il2, Il6
